# positive regulation of blood pressure

Organism: Canis lupus familiaris
Source: Gene Ontology annotations
Aspect: biological process
Evidence codes: IBA biological aspect of ancestor; IEA electronic annotation

Any process in which the force of blood traveling through the circulatory system is increased.

Genes annotated directly (2):
- TAC3 (tachykinin precursor 3): involved in, IBA; IEA
- TBXA2R (thromboxane A2 receptor): involved in, IBA; IEA

Genes annotated directly: involved in, IEA (5):
CARTPT, GLP1R, ID2, OR51E2, QRFP

Further genes annotated to more specific terms (3):
ACE, ADRA1A, AVP

Identifier: GO:0045777
Synonyms: up regulation of blood pressure; up-regulation of blood pressure; upregulation of blood pressure
Parent terms: is a regulation of blood pressure
Child terms with annotated genes: positive regulation of systemic arterial blood pressure (2); positive regulation of blood pressure by epinephrine-norepinephrine (1)
